Organism: Homo sapiens
Source: Gene Ontology annotations
Aspect: biological process
Evidence codes: IBA biological aspect of ancestor; IDA direct assay; IEA electronic annotation; IMP mutant phenotype

Genes annotated directly (3):
- COG7 (component of oligomeric golgi complex 7): involved in, IBA
- GOLPH3 (golgi phosphoprotein 3): involved in, IMP PMID:23027862
- SORL1 (sortilin related receptor 1): involved in, IDA PMID:17855360; IBA; IEA

GO term: protein retention in Golgi apparatus
The retention of proteins within the Golgi apparatus. Golgi-localized carbohydrate-modifying enzymes have a short N-terminal domain that faces the cytosol, a single transmembrane alpha helix, and a large C-terminal domain that faces the Golgi lumen and that contains the catalytic site. How the membrane-spanning alpha helix in a Golgi enzyme causes its localization and prevents its movement to the plasma membrane is not known.
Identifier: GO:0045053
Synonyms: protein-Golgi retention; retention of protein in Golgi
Parent terms: is a maintenance of protein location in cell; part of protein localization to Golgi apparatus
